Phenotype: decreased epididymis weight
Species: Mus musculus
Database: Mouse Genome Informatics, Mammalian Phenotype annotations of single-gene genotypes
Description: reduction in the average weight of the elongated structure connected to the posterior surface of the testis that transports, stores, and matures spermatozoa between testis and vas deferens
Identifier: MP:0004929
Synonyms: reduced epididymis weight
Parent terms: is a abnormal epididymis weight; is a small epididymis

Genes whose perturbation gives this phenotype (34):
- Hmga2 (high mobility group AT-hook 2): Hmga2<em1Sson>/Hmga2<em1Sson> PMID:34878116
- Lhcgr (luteinizing hormone/choriogonadotropin receptor): Lhcgr<tm1Zmlei>/Lhcgr<tm1Zmlei> PMID:11145749
- Hsd17b3 (hydroxysteroid (17-beta) dehydrogenase 3): Hsd17b3<tm1.2Mpo>/Hsd17b3<tm1.2Mpo> PMID:32190925
- Tdrd12 (tudor domain containing 12): Tdrd12<repro23>/Tdrd12<repro23> PMID:19897936
- Mark2 (MAP/microtubule affinity regulating kinase 2): Mark2<Gt(pSABetageo)38Bss>/Mark2<Gt(pSABetageo)38Bss> PMID:10491259
- Nfe2l2 (nuclear factor, erythroid derived 2, like 2): Nfe2l2<tm1Ywk>/Nfe2l2<tm1Ywk> PMID:20692336
- Ccdc157 (coiled-coil domain containing 157): Ccdc157<em1Ymxi>/Ccdc157<em1Ymxi> PMID:38509755
- Actl7b (actin-like 7b): Actl7b<tm1(KOMP)Vlcg>/Actl7b<tm1(KOMP)Vlcg> PMID:36617158
- Fyn (Fyn proto-oncogene, Src family tyrosine kinase): Fyn<tm1Sor>/Fyn<tm1Sor> PMID:21918125
- Cip2a (cell proliferation regulating inhibitor of protein phosphatase 2A): Cip2a<Gt(CD0252)Wtsi>/Cip2a<Gt(CD0252)Wtsi> PMID:22461891
- Kiss1r (KISS1 receptor): Kiss1r<tm1.1Lex>/Kiss1r<tm1.1Lex> PMID:22067321
- Sult1e1 (sulfotransferase family 1E, member 1): Sult1e1<tm1Song>/Sult1e1<tm1Song> PMID:11713234
- Gt(ROSA)26Sor (gene trap ROSA 26, Philippe Soriano): Gt(ROSA)26Sor<tm1(RNU6-RNAi:Rad18)Wbaa>/Gt(ROSA)26Sor<+> PMID:21807948
- Zmym3 (zinc finger, MYM-type 3): Zmym3<em1Hncs>/Zmym3<em1Hncs> PMID:28661483
- Atat1 (alpha tubulin acetyltransferase 1): Atat1<tm1.2Phep>/Atat1<tm1.2Phep> PMID:23748901
- Adipor2 (adiponectin receptor 2): Adipor2<tm1Dgen>/Adipor2<tm1Dgen>
- Kctd13 (potassium channel tetramerisation domain containing 13): Kctd13<em1Djla>/Kctd13<em1Djla> PMID:36196997
- Upk1a (uroplakin 1A): Upk1a<em2Mgef>/Upk1a<em2Mgef> PMID:36042152
- Lgr4 (leucine-rich repeat-containing G protein-coupled receptor 4): Lgr4<Gt(pU-21)1Kymm>/Lgr4<Gt(pU-21)1Kymm> PMID:17079737
- Bmyc (brain expressed myelocytomatosis oncogene): Bmyc<tm1Mpo>/Bmyc<tm1Mpo> PMID:22869780
- Qrich2 (glutamine rich 2): Qrich2<em1Xdz>/Qrich2<em1Xdz> PMID:30683861
- Hsf2 (heat shock factor 2): Hsf2<tm1Mmr>/Hsf2<tm1Mmr> PMID:12032072
- Rxfp1 (relaxin/insulin-like family peptide receptor 1): Rxfp1<tm1Jgo>/Rxfp1<tm1Jgo> PMID:14701741
- Adgrg2 (adhesion G protein-coupled receptor G2): Adgrg2<tm1Bend>/Y PMID:15367682
- Mlx (MAX-like protein X): Mlx<tm1.2Rne>/Mlx<tm1.2Rne> PMID:34669700
- Nr5a2 (nuclear receptor subfamily 5, group A, member 2): Nr5a2<tm1Auw>/Nr5a2<+> PMID:17289919
- Ahr (aryl-hydrocarbon receptor): Ahr<tm1.2Arte>/Ahr<tm1.2Arte> PMID:24174576
- Ghr (growth hormone receptor): Ghr<tm1Jjk>/Ghr<tm1Jjk> PMID:12185100
- Ar (androgen receptor): Ar<tm1Fcl>/Y PMID:17360365
- Fshr (follicle stimulating hormone receptor): Fshr<tm1Saco>/Fshr<tm1Saco> PMID:10775161; Fshr<tm1Saco>/Fshr<tm1Saco> PMID:11466221
- Cst8 (cystatin 8 (cystatin-related epididymal spermatogenic)): Cst8<tm1Itl>/Cst8<tm1Itl> PMID:20811015
- Eno4 (enolase 4): Eno4<Gt(RRF299)Byg>/Eno4<Gt(RRF299)Byg> PMID:23446454
- Psap (prosaposin): Psap<tm1Suz>/Psap<tm1Suz> PMID:11105903
- Kit (Kit proto-oncogene receptor tyrosine kinase): Kit<tm1Alf>/Kit<+> PMID:12406368
